muscle cell apoptotic process
Homo sapiens, miEAA, miRPathDB GO Biological process mature

microRNAs (20):
- hsa-miR-518c-3p
- hsa-miR-200c-3p
- hsa-miR-34a-5p
- hsa-miR-27a-3p
- hsa-miR-126-3p
- hsa-miR-145-5p
- hsa-miR-125b-1-3p
- hsa-miR-128-3p
- hsa-miR-199a-5p
- hsa-miR-29a-3p
- hsa-miR-155-3p
- hsa-miR-200a-5p
- hsa-miR-29b-3p
- hsa-miR-638
- hsa-miR-185-5p
- hsa-miR-200b-3p
- hsa-miR-22-3p
- hsa-miR-125a-5p
- hsa-miR-200a-3p
- hsa-miR-221-3p
